# LEF1-AS1 (LEF1 antisense RNA 1)

Organism: Homo sapiens
Source: LncTarD

Positively regulated targets (6):
- CTNNB1 (catenin beta 1): Retinoblastoma, cell proliferation(+);cell migration(+);cell invasion(+);WNT/beta-catenin signaling pathway(+); PMID 31990064
- DIAPH1 (diaphanous related formin 1): Colorectal cancer, ceRNA(miR-489), tumorigenesis(+);apoptosis process(-);cell cycle(+);epithelial to mesenchymal transition(+); PMID 32248974
- FUT8 (fucosyltransferase 8): Colorectal cancer, interact with protein, cell proliferation(+);cell invasion(+);cell migration(+);WNT/beta-catenin signaling pathway(+); PMID 34021424
- KMT2A (lysine methyltransferase 2A): Colorectal cancer, interact with protein, cell proliferation(+);cell invasion(+);cell migration(+);WNT/beta-catenin signaling pathway(+); PMID 34021424
- LEF1 (lymphoid enhancer binding factor 1): Prostate cancer, ceRNA(miR-330-5p), cell proliferation(+);cell invasion(+);cell migration(+);epithelial to mesenchymal transition(+); Colorectal cancer, interact with protein, cell proliferation(+);cell invasion(+);cell migration(+);WNT/beta-catenin signaling pathway(+); Retinoblastoma, cell proliferation(+);cell migration(+);cell invasion(+);WNT/beta-catenin signaling pathway(+); PMID 30613973, 34021424, 31990064
- WNK1 (WNK lysine deficient protein kinase 1): Hepatocellular carcinoma, ceRNA(miR-136-5p), cell proliferation(+);cell migration(+);cell invasion(+);angiogenesis(+); PMID 32068261

Negatively regulated targets (1):
- miR-544a: Atherosclerosis, cell proliferation(+);cell migration(+); PMID 31016789

Targets, other relation (1):
- LATS1 (large tumor suppressor kinase 1): Oral squamous cell carcinoma, interact with protein, cell survival(+);cell proliferation(+);apoptosis process(-);Hippo signaling pathway(-);cancer progression(+); PMID 30983488
